# meningocele

Organism: Homo sapiens
Source: Harmonizome dataset DISEASES Text-mining Gene-Disease Association Evidence Scores
Set type: disease
Association: gene-disease associations from automated text-mining of biomedical literature
Measurement: association by text-mining

Genes (25):
DRC5, MNX1, NF1, HSF4, AGK, BMP2K, AFP, UBAP1, HMGA2, STAT2, CRLF1, ANKRD11, NCOA1, SLC17A5, DCX, ERBB4, ERAS, RBFOX3, PTER, COL18A1, TF, ACADS, SHH, B3GAT1, GFAP
